Phenotype: lipid particle morphology: abnormal (part 2 of 2)
Species: Saccharomyces cerevisiae S288C
Database: Saccharomyces Genome Database phenotype annotations
Description: The size, shape, or appearance of lipid particles or droplets, subcellular structures consisting of a hydrophobic core of neutral lipids (triacylglycerol and steryl esters), surrounded by a phospholipid monolayer with a small quantity of embedded proteins including enzymes involved in lipid biosynthesis. Lipid particles function as a storage compartment for lipid components.
Child terms with annotated genes: lipid particle morphology: abnormal (oleic acid) (1)

Genes whose perturbation gives this phenotype, continued:
- PPH21: null, large-scale survey, stationary phase, high lipid droplet content PMID:21060891
- HDA2: overexpression, homozygous diploid, 50% of middle-aged cells contain fewer and/or dimmer lipid droplets (LDs), exhibiting young-cell lik PMID:32493904
- HMG2: null, large-scale survey, stationary phase, low lipid droplet content PMID:21060891; null, classical genetics, significant decrease in the size of lipid droplets PMID:37065823
- BNI4: null, large-scale survey, stationary phase, high lipid droplet content PMID:21060891
- GAC1: null, large-scale survey, stationary phase, high lipid droplet content PMID:21060891
- SEI1: null, systematic mutation set PMID:18093937; null, systematic mutation set, fewer lipid droplets with abnormal morphology PMID:18250201; null, classical genetics, forms supersized lipid droplets up to 50 times the volume of those in wt cells PMID:21829381; 4 more
- GCN5: null, systematic mutation set, reduced numbers of lipid droplets per cell PMID:24273168
- VMA6: null, systematic mutation set PMID:18093937
- DRS2: null, systematic mutation set PMID:18093937
- SWI4: null, systematic mutation set, Null mutant displays higher lipid droplet content compared to wild-type PMID:30985885
- MRM2: null, systematic mutation set PMID:18093937
- PHO89: null, classical genetics, significant increased in the number of lipid droplets per cell PMID:32462239
- LOA1: null, systematic mutation set PMID:18093937; null, classical genetics, Lipid droplets are smaller in size and increased in number PMID:22090344; overexpression, classical genetics, Lipid droplets are larger in size and decreased in number PMID:22090344
- ATP3: null, systematic mutation set PMID:18093937
- MRPL9: null, systematic mutation set, reduced numbers of lipid droplets per cell PMID:24273168
- INO4: null, systematic mutation set, forms supersized lipid droplets up to 50 times the volume of those in wt cells PMID:21829381; null, classical genetics, synthetic complete medium (SC), forms supersized lipid droplets when cultured in SC media PMID:24434579
- SPF1: null, classical genetics, accumulation of lipid bodies containing a higher ergosterol-to-phosphatidylcholine ratio PMID:30785834
- MRPL51 (mitochondrial 54S ribosomal protein mL43 MRPL51): null, systematic mutation set, reduced numbers of lipid droplets per cell PMID:24273168
- PFD1: null, systematic mutation set, elevated numbers of lipid droplets per cell PMID:24273168
- IKI3: null, classical genetics, delayed reduction in LD number after inoculating stationary phase cells into fresh media for 5 hours PMID:29997346
- ERG1: repressible, classical genetics PMID:23013491
- SNF7: activation, phenotype assays, lipid droplets tagged with Erg6‐GFP PMID:32378292
- UIP4: null, classical genetics, log, significant increase in both the size, number and distribution of lipid droplets in the null mutant  PMID:41757620
- LDH1: null, classical genetics, cells grown on media containing oleic acid as the sole carbo, appearance of giant lipid droplets, as well as increased quantities PMID:21478434
- PEP5: null, systematic mutation set PMID:18093937
- VMA16 (H(+)-transporting V0 sector ATPase subunit c''): null, systematic mutation set PMID:18093937
- ELP4: null, classical genetics, delayed reduction in LD number after inoculating stationary phase cells into fresh media for 5 hours PMID:29997346
- RRI1: null, classical genetics, reduction in the size of lipid droplets PMID:32077151
- MOG1: null, systematic mutation set PMID:18093937
- ERG4: null, classical genetics, stationary phase, increased quantity of lipid droplets with reduced size PMID:21060891; null, large-scale survey, stationary phase, low lipid droplet content PMID:21060891
- BUR2: null, systematic mutation set PMID:18093937; null, systematic mutation set, Null mutant displays higher lipid droplet content compared to wild-type PMID:30985885
- CSN9: null, classical genetics, reduction in the size of lipid droplets PMID:32077151
- FAB1: null, systematic mutation set PMID:18093937
- VMA13: null, classical genetics, YNB low C/N, 90% increase in the avg number of lipid droplets (LDs) per cell and increased number of cells with 4 PMID:25948753
- TPD3: null, systematic mutation set PMID:18093937
- ERP5: overexpression, homozygous diploid, 50% of middle-aged cells contain fewer and/or dimmer lipid droplets (LDs), exhibiting young-cell lik PMID:32493904
- ORM1: null, classical genetics, increased accumulation of lipid droplets relative to wt PMID:36719521
- VPS24: null, systematic mutation set PMID:18093937
- AIM22: null, systematic mutation set, reduced numbers of lipid droplets per cell PMID:24273168
- GRR1: null, systematic mutation set, reduced numbers of lipid droplets per cell PMID:24273168; null, systematic mutation set, Null mutant displays higher lipid droplet content compared to wild-type PMID:30985885
- ATG1: null, classical genetics, SD | stationary, dramatic reduction in the number of cytosolic lipid droplets (LDs) per cell in SD media during stati PMID:38425021; null, classical genetics, SD-N | stationary, dramatic reduction in the number of cytosolic lipid droplets (LDs) per cell in nitrogen starvation m PMID:38425021
- UME6: null, homozygous diploid, lipid droplet shell exaggerated and thicker; increased number of droplets per cell PMID:18156287
- SRV2: null, systematic mutation set PMID:18093937
- PIP2: unspecified, classical genetics, glycerol and oleic acid (YPGO) containing media, oleate induced accumulation of lipid droplets increased relative to wild-type cells PMID:8972187
- STO1: null, systematic mutation set PMID:18093937
- YPR147C: null, classical genetics, increased quantity of lipid droplets PMID:29491250
- GIN4: null, systematic mutation set, Null mutant displays higher lipid droplet content compared to wild-type PMID:30985885
- ERV14: null, systematic mutation set, reduced numbers of lipid droplets per cell PMID:24273168; null, classical genetics, lipid particles are larger than those in wt cells PMID:42026727
- CDC40: null, systematic mutation set, Null mutant displays higher lipid droplet content compared to wild-type PMID:30985885
- ECM1: null, systematic mutation set PMID:18093937
- CHC1: null, systematic mutation set PMID:18093937
- RTC2: null, systematic mutation set, forms supersized lipid droplets up to 50 times the volume of those in wt cells PMID:21829381
- FES1: null, systematic mutation set, elevated numbers of lipid droplets per cell PMID:24273168
- ADE12: null, systematic mutation set PMID:18093937; overexpression, homozygous diploid, 50% of middle-aged cells contain fewer and/or dimmer lipid droplets (LDs), exhibiting young-cell lik PMID:32493904
- RPP2B: null, systematic mutation set, fewer lipid droplets with abnormal morphology PMID:18250201
- SIR2: reduction of function, classical genetics, increased lipid accumulation PMID:31153040
- MDM20: null, systematic mutation set PMID:18093937
- TED1 (Ted1p): null, systematic mutation set PMID:18093937
- CAB1: reduction of function, classical genetics, stationary | permissive temperature (28°C), 50% reduction in the quantity of lipid droplets PMID:33396642
- SPA2: null, systematic mutation set, Null mutant displays higher lipid droplet content compared to wild-type PMID:30985885
- YPT7: null, classical genetics, YNB low C/N, doubling in the avg number of lipid droplets (LDs) per cell, increased number of cells with 4-13 LDs PMID:25948753
- XRN1: null, systematic mutation set PMID:18093937; null, systematic mutation set, Null mutant displays higher lipid droplet content compared to wild-type PMID:30985885
- ARE2: null, large-scale survey, stationary phase, low lipid droplet content PMID:21060891
- VAM7: null, classical genetics, YNB low C/N, 17% increase in the avg number of lipid droplets per cell in poor medium PMID:25948753
- SAC1: conditional, classical genetics, elevated temperature (38°C), accumulation of lipid droplets PMID:11514624
- SND3: null, classical genetics, significant increased in the number of lipid droplets per cell PMID:32462239
- WSS1: null, systematic mutation set, reduced numbers of lipid droplets per cell PMID:24273168
- MSW1: null, systematic mutation set, reduced numbers of lipid droplets per cell PMID:24273168
- ERG5: null, classical genetics, stationary phase, increased quantity of lipid droplets with reduced size PMID:21060891; null, large-scale survey, stationary phase, low lipid droplet content PMID:21060891
- VAC14: null, systematic mutation set PMID:18093937
- SSD1: null, systematic mutation set PMID:18093937; null, systematic mutation set, fewer lipid droplets with abnormal morphology PMID:18250201
- APQ12: overexpression, homozygous diploid, 50% of middle-aged cells contain fewer and/or dimmer lipid droplets (LDs), exhibiting young-cell lik PMID:32493904
- DEG1 (pseudouridine synthase DEG1): null, classical genetics, delayed reduction in LD number after inoculating stationary phase cells into fresh media for 5 hours PMID:29997346
- ERG7: null, classical genetics PMID:23013491
- YLR202C: null, systematic mutation set, reduced numbers of lipid droplets per cell PMID:24273168
- PAF1: null, systematic mutation set PMID:18093937
- YLR374C: null, systematic mutation set, elevated numbers of lipid droplets per cell PMID:24273168
- QCR8 (ubiquinol--cytochrome-c reductase subunit 8): null, systematic mutation set, reduced numbers of lipid droplets per cell PMID:24273168
- RPA12: null, classical genetics, increased number of lipid droplets per cell PMID:27637775
- HAP3: null, systematic mutation set, elevated numbers of lipid droplets per cell PMID:24273168
- COX5A: null, systematic mutation set, fewer lipid droplets with abnormal morphology PMID:18250201
- SEC22: null, systematic mutation set PMID:18093937
- YMR135W-A: null, systematic mutation set, reduced numbers of lipid droplets per cell PMID:24273168
- SLX8: null, systematic mutation set, elevated numbers of lipid droplets per cell PMID:24273168
- MSN1: null, systematic mutation set PMID:18093937
- MNN10 (alpha-1,6-mannosyltransferase): null, systematic mutation set, Null mutant displays higher lipid droplet content compared to wild-type PMID:30985885
- RSC1: null, systematic mutation set, elevated numbers of lipid droplets per cell PMID:24273168
- VPS53: null, classical genetics, 3-fold increase in accumulation of lipid droplets PMID:26357016
- VPS69: null, systematic mutation set, elevated numbers of lipid droplets per cell PMID:24273168
- VPS27: activation, phenotype assays, lipid droplets tagged with Erg6‐GFP PMID:32378292
- OST4: null, systematic mutation set PMID:18093937
- CDS1: null, systematic mutation set, forms supersized lipid droplets up to 50 times the volume of those in wt cells PMID:21829381
- GET1: null, systematic mutation set, reduced numbers of lipid droplets per cell PMID:24273168
- VPS35: null, systematic mutation set PMID:18093937
- RPS28B: null, systematic mutation set, reduced numbers of lipid droplets per cell PMID:24273168
- MED2: null, systematic mutation set PMID:18093937
- ORM2: null, classical genetics, increased accumulation of lipid droplets relative to wt PMID:36719521
- MAY24: null, systematic mutation set, reduced numbers of lipid droplets per cell PMID:24273168
- CYT1: null, systematic mutation set, reduced numbers of lipid droplets per cell PMID:24273168
- VMA5: null, classical genetics, YNB low C/N, 30% increase in the avg number of lipid droplets per cell in poor medium PMID:25948753
- VMA7 (H(+)-transporting V1 sector ATPase subunit F): null, systematic mutation set PMID:18093937
- HAC1: overexpression, classical genetics, displays a larger number of lipid droplets when HAC1 is expressed in the Tet-off-inducing condition  PMID:39953902
- CTR1: null, systematic mutation set, reduced numbers of lipid droplets per cell PMID:24273168
- RPL8A: null, systematic mutation set, elevated numbers of lipid droplets per cell PMID:24273168
- PAH1: unspecified, classical genetics, 10% of mutant cells had containing 2X the number of lipid droplets per cell in stationary phase PMID:27044741; null, classical genetics, stationary, reduction in the number of lipid droplets (LDs) relative to stationary phase wt cells PMID:33167888; null, classical genetics, stationary | desiccated (14days), reduction in the number of lipid droplets (LDs) and LDs lack clear boundaries and are often smaller  PMID:33167888; 2 more
- PPZ2: null, large-scale survey, stationary phase, high lipid droplet content PMID:21060891
- SNF1 (AMP-activated serine/threonine-protein kinase catalytic subunit SNF1): null, classical genetics, stationary phase, increased quantity of lipid droplets PMID:21060891
- YNL296W: null, systematic mutation set, elevated numbers of lipid droplets per cell PMID:24273168
- VPS21: null, systematic mutation set PMID:18093937
- VMA1 (H(+)-transporting V1 sector ATPase subunit A): null, systematic mutation set PMID:18093937; null, systematic mutation set, reduced numbers of lipid droplets per cell PMID:24273168; null, classical genetics, YNB low C/N, 20% increase in the avg number of lipid droplets per cell in poor medium PMID:25948753
- CEM1 (fatty acid synthase CEM1): null, systematic mutation set, reduced numbers of lipid droplets per cell PMID:24273168
- RPL20A: null, systematic mutation set, fewer lipid droplets with abnormal morphology PMID:18250201
- RRI2: null, classical genetics, reduction in the size of lipid droplets PMID:32077151
- DOA1: null, systematic mutation set PMID:18093937
- YNL198C: null, systematic mutation set, reduced numbers of lipid droplets per cell PMID:24273168
- PPT2: overexpression, homozygous diploid, 50% of middle-aged cells contain fewer and/or dimmer lipid droplets (LDs), exhibiting young-cell lik PMID:32493904
- PPS1: null, large-scale survey, stationary phase, high lipid droplet content PMID:21060891
- VPS61: null, systematic mutation set, elevated numbers of lipid droplets per cell PMID:24273168
- ADE8: null, systematic mutation set PMID:18093937
- ELP6: null, classical genetics, delayed reduction in LD number after inoculating stationary phase cells into fresh media for 5 hours PMID:29997346
- PTC1: null, large-scale survey, stationary phase, high lipid droplet content PMID:21060891
- SCP160: null, systematic mutation set PMID:18093937
- YJU3: null, classical genetics, increased quantity of lipid droplets PMID:26991558
- YEH2 (sterol esterase): null, classical genetics, decrease in the quantity of lipid droplets per cell PMID:37303233
- DOC1: null, systematic mutation set, Null mutant displays higher lipid droplet content compared to wild-type PMID:30985885
- REG1: null, classical genetics, stationary phase, decreased quantity of lipid droplets, and reduction in lipid droplet size PMID:21060891; null, large-scale survey, stationary phase, low lipid droplet content PMID:21060891
- AEP1: null, systematic mutation set, reduced numbers of lipid droplets per cell PMID:24273168
- SRB8: null, systematic mutation set, elevated numbers of lipid droplets per cell PMID:24273168
- OAF1: null, classical genetics, glycerol and oleic acid (YPGO) containing media, oleate induced accumulation of lipid droplets increased relative to wild-type cells PMID:8972187
- SEC31: conditional, classical genetics, elevated temperature (37°C), increased accumulation of lipid droplets PMID:18614533
- PHO84: null, classical genetics, significant increased in the number of lipid droplets per cell PMID:32462239
- PCI8: null, classical genetics, reduction in the size of lipid droplets PMID:32077151
